# Lymphoma B-Cell

Organism: Homo sapiens
Source: miEAA, MNDR precursor

microRNAs (12):
- hsa-mir-1184-1
- hsa-mir-124-2
- hsa-mir-124-3
- hsa-mir-151a
- hsa-mir-1972-1
- hsa-mir-203a
- hsa-mir-371a
- hsa-mir-451a
- hsa-mir-486-1
- hsa-mir-509-1
- hsa-mir-663a
- hsa-mir-664a
